Organism: Homo sapiens
Source: Rat Genome Database disease ontology annotations
Evidence codes: EXP inferred from experiment; IAGP association of genotype and phenotype

Genes annotated directly (2):
- EDARADD (EDAR associated via death domain): EXP from CTD; IAGP from ClinVar PMID:20222921
- EDAR (ectodysplasin A receptor): EXP from CTD; IAGP from OMIM; IAGP PMID:10431241

Disease: ectodermal dysplasia 10A
A hypohidrotic ectodermal dysplasia that has material basis in heterozygous mutation in the EDAR gene on chromosome 2q13.
Identifier: DOID:0111663
Synonyms: anhidrotic ectodermal dysplasia 3; autosomal dominant ectodermal dysplasia-10A; autosomal dominant ectodermal dysplasia 10A, hypohidrotic/hair/tooth type; AUTOSOMAL DOMINANT HYPOHIDROTIC ECTODERMAL DYSPLASIA; AUTOSOMAL DOMINANT HYPOHIDROTIC ECTODERMAL DYSPLASIA SYNDROME; ECTD10A
Parent terms: is a autosomal dominant disease; is a hypohidrotic ectodermal dysplasia
